Gene-disease associations from all sources, text mining included, DisGeNET
Organism: Homo sapiens

Factor X activation deficiency: ANO6
Factor XIII, B Subunit, Deficiency Of: F13B
Factor Xiii, A Subunit, Deficiency Of: F13A1
Failure of Tooth Eruption, Primary: PTH1R, CYP17A1, PCNA, NLRP3
Failure of eruption of permanent teeth: FLNB, PTH1R, MAP3K7, TCF4, SMCHD1
Failure of tooth eruption: PTH1R, KMT2C
Failure to gain weight: ABL1
Fallopian Tube Adenocarcinoma: ERBB2
Fallopian Tube Gestational Choriocarcinoma: CDKN1C, CIB2
Fallopian Tube Neoplasms: BRCA1, BRCA2
Falls: COL6A2, MIPEP, IRF2BPL
Falsification: SERPINF2
Familial Acoustic Neuroma: NF2
Familial Acute Myeloid Leukemia with Mutated Cebpa: GATA2
Familial Alzheimer-like prion disease: PRNP
Familial Amyloid Polyneuropathy, Appalachian Type: TTR
Familial Amyloid Polyneuropathy, Jewish Type: TTR
Familial Amyloid Polyneuropathy, Type IV: GSN, TTR
Familial Atypical Hemolytic Uremic Syndrome: F3, CFH, CD46, DGKE, CFHR3
Familial CHARGE Syndrome: CHD7, SEMA3E, CHD2, TP53
Familial Cold Autoinflammatory Syndrome 1: NLRP3, MME, PLCG2, NLRC4
Familial Cold Autoinflammatory Syndrome 2: NLRP12
Familial Creutzfeldt-Jakob: PRNP
Familial Ebstein's Anomaly: MYH7
Familial Extrahepatic Biliary Atresia: HAMP
Familial Glucocorticoid Deficiency Type 2: MRAP, MRAP-AS1
Familial Hyperekplexia: GLRA1
Familial Hypertrophic Cardiomyopathy Type 4: MYBPC3, BRAF, NCF1
Familial Mediterranean Fever, Autosomal Dominant: MEFV
Familial Multiple Coagulation Factor Deficiency I: LMAN1, MCFD2
Familial Multiple Lipomatosis: CXCL10, MEN1, PTEN
Familial Olivopontocerebellar Atrophy: CHAT, ACHE, SST
Familial Osteochondritis Dissecans: ACAN, CYP2E1, IL6, RNASE3, TPI1
Familial Paget's disease of bone: SQSTM1, TNFRSF11A, PDB1
Familial Thrombotic Thrombocytopenic Purpura: ADAMTS13, F3, TFPI, THBD, CFH
Familial Tremor: GABRA1, GSTP1, LINGO1, ASS1, HTRA2
Familial Waldenstrom's Macroglobulinaemia: MYD88
Familial Wilms tumor 2: H19
Familial acanthosis nigricans: FGFR3
Familial acromegaly: AIP, GHRH, MEN1
